anandamide 14,15 epoxidase activity (GO:0062189)
Mus musculus, miEAA, GO Annotations indirect mature

microRNAs (2):
mmu-miR-301b-3p, mmu-miR-122-5p
